Organism: Sus scrofa
Source: Gene Ontology annotations
Aspect: molecular function
Evidence codes: IEA electronic annotation

Genes annotated directly (1):
- AGO2 (argonaute RISC catalytic component 2): enables, IEA

GO term: endoribonuclease activity, cleaving siRNA-paired mRNA
Catalysis of the endonucleolytic cleavage of the mRNA in a double-stranded RNA molecule formed by the base pairing of an mRNA with an siRNA, yielding 5'-phosphomonoesters.
Identifier: GO:0070551
Parent terms: is a RNA endonuclease activity producing 5'-phosphomonoesters, hydrolytic mechanism
